# TBX2 human tf ARCHS4 coexpression

Organism: Homo sapiens
Source: Enrichr library ARCHS4 TFs Coexp
Set type: genes whose expression correlates most with the named gene across public RNA-seq samples
Resource: http://amp.pharm.mssm.edu/archs4

Genes (299):
SEC61A1, TBC1D9, STRN4, MEOX2, CAPN15, MXRA8, EIF4G1, ZNF664, PCDHGB5, CCDC85C, SEC16A, GRINA, KREMEN2, RHBDF1, DLC1, TFF1, AP1S1, COL6A2, NPLOC4, ZNF598, TRIM28, TAF1C, VASN, RAD23B, HOXC13,
INPPL1, MBTPS1, KAZALD1, COL5A2, TAOK2, PCNX3, HOXC6, IPO4, GCN1, ATN1, PPDPF, AC009336.19, APH1A, P3H3, TLX2, WIZ, OBSL1, EMILIN1, LAMB1, CEP170B, MXD4, PRMT6, RTN4RL1, TELO2, RPS6KB1,
TIMP2, ARFGAP1, RET, DVL3, BCAS3, TNS2, ZNF768, ESRP2, KRT8, SMARCD2, GTF2I, TRAF7, CHPF, NOMO1, CRTAP, HDGF, PLXNA3, TEAD3, CASKIN2, SEMA3C, CENPB, CDC50B, INF2, ZNF512B, FASN,
LTBP1, SDF4, G6PD, CSDE1, SLC2A4RG, LTBP4, STARD10, EMP1, PIK3R2, CACNG4, DUS1L, NTN3, AL589743.1, GJD3, FOXF1, TMEM132A, GNB2, PSMD6, DKK2, CLTC, MFAP4, PTPA, KRT18, ZC3H7B, SELENON,
USP32, UBE2Z, PHOX2B, DDX1, EEF1A2, RAB11FIP3, ARHGEF11, SREBF1, STUB1, U2AF2, HAND2, TWIST1, HDLBP, ATP8B2, COL18A1, RAI1, PKD1P1, CLUH, HOXC8, PTMS, CHTF18, ADGRA2, HGF, HMG20B, IER5L,
XBP1, ANXA9, RARG, ANTXR1, MARVELD1, TRIP6, PLXNA1, ERGIC1, CPT1A, TBCD, SLC39A7, CERS2, HEATR6, ARMC9, GFRA1, PLOD1, NDST1, COL16A1, QSOX1, STC2, SHC1, BMP7, SERPINH1, RTEL1-TNFRSF6B, NID2,
HOXC11, CKAP4, SMG5, PKDCC, MRGPRF, IGFBP4, SLC4A2, HOXC4, ANKRD52, CACNA1H, SNAI2, P4HB, SAMD11, GANAB, CNOT12, FZD1, NID1, MAZ, GRHL2, PRSS12, TBC1D9B, SSH3, LAMB2, SIX1, EXOC7,
SAPCD2, NUMA1, CPSF1, HOXB6, UBTF, CELSR2, SUPT6H, SCYL1, KIRREL1, EMILIN3, ZNF217, IRS1, KIFC2, TBC1D16, BDKRB2, SCARF2, LZTS2, PIP5K1A, NFATC4, PHOX2A, SMTN, PDGFRB, RABL6, NCOA3, NACC1,
MLPH, CD248, PXDN, TMEM64, ERF, RDH10, UNC5B, RAB1B, CAVIN1, APPBP2, RUSF1, RECQL4, CDH24, NCOR2, KANK2, TMPRSS15, CDH1, GFRA2, MYO1C, DDR2, KCNC3, AKT1S1, FOXK2, HSPB1, CUEDC1,
CCND1, ABCA3, SEMA3F, CD151, FERMT2, LRATD1, CYB561, INTS1, SLC25A10, CDC42BPB, COL6A3, RHPN1, NHERF2, SULF2, IGSF3, SLC39A6, SPTSSB, EIF3B, FIBCD1, ARHGEF17, ABL1, P2RX2, DDX42, COL6A1, BCL9L,
HOXD1, NAB2, GREB1, FOXD1, SPATA20, EPHB4, GTF3C1, SYDE1, PIEZO1, TRIM37, FUS, PTK7, PLOD3, LLGL2, SCAF1, PHLDA3, LAMC1, MTA1, TSPAN17, TSPAN9, BRIP1, SZRD1, CUL7, MRC2, PCOLCE,
SH3GLB2, GIPC1, BCAR1, SLC9A1, PLCG1, ESR1, EDNRA, SPDEF, SCRIB, TBX3, EPAS1, ARHGDIA, GATA3, ULK1, GSE1, EMP2, EME2, FKBP10, POFUT2, CORO1B, NBAS, RP11-958N24.1, PLXNB2, SEMA4C
